Organism: Schizosaccharomyces pombe
Source: PomBase single-locus phenotype annotations

Genes whose perturbation gives this phenotype (1):
- gef1 (RhoGEF for Cdc42 (Gef1)): gef1delta (deletion, microscopy) PMID:31719163

Phenotype: abolished NETO in cell derived from growing end and premature NETO in cell derived from non-growing end
A cell polarity phenotype in which the switch from the monopolar to bipolar mode of cell growth (new end take-off; NETO) is abnormal in both of the daughter cells formed as a result of the division of a mother cell in which NETO did not occur, such that NETO is abolished in the daughter cell that inherits the parent cell's old end, and begins earlier than normal in the daughter cell that inherits parent cell's new end. Normally, growth begins at the old end and then becomes bipolar with similar timing in both daughter cells.
Identifier: FYPO:0007241
Synonyms: abolished cell growth mode switching, monopolar to bipolar in cell derived from growing end and premature cell growth mode switching, monopolar to bipolar in cell derived from non-growing end; abolished NETO in cell derived from growing end and premature NETO in cell derived from non-growing end during vegetative growth; abolished new end take-off in cell derived from growing end and premature new end take-off in cell derived from non-growing end; abolished switch from monopolar to bipolar cell growth in cell derived from growing end and premature switch from monopolar to bipolar cell growth in cell derived from non-growing end
Parent terms: is a abnormal NETO in daughter cells
